Disease: hydrolethalus syndrome 2
Species: Xenopus laevis
Database: Alliance of Genome Resources disease annotations
Description: A hydrolethalus syndrome that has material basis in homozygous or compound heterozygous mutation in the KIF7 gene on chromosome 15q26.1.
Identifier: DOID:0111356
Synonyms: HLS2
Parent terms: is a hydrolethalus syndrome
Evidence codes: IEA electronic annotation

Associated genes (1):
- kif7.L (kinesin family member 7 L homeolog): implicated via orthology, IEA based on KIF7 (Hsa)
